Relations of Homo sapiens COX8A in curated interaction databases, through Pathway Commons

COX8A interacts with AARS2 (BioGRID) [PMID 34079125]; AASS (BioGRID) [PMID 34079125]; ABCB7 (BioGRID) [PMID 34079125]; ABCC1 (BioGRID) [PMID 34079125]; ABHD10 (BioGRID) [PMID 34079125]; ACAD9 (BioGRID) [PMID 34079125]; ACADM (BioGRID) [PMID 34079125]; ACADSB (BioGRID) [PMID 34079125]; ACAT1 (BioGRID) [PMID 34079125]; ACOT1 (BioGRID) [PMID 34079125]; ACOT2 (BioGRID) [PMID 34079125]; ACOT9 (BioGRID) [PMID 34079125]; AFG3L2 (BioGRID) [PMID 34079125]; AK4 (BioGRID) [PMID 34079125]; ALAS1 (BioGRID) [PMID 34079125]; ALDH1B1 (BioGRID) [PMID 34079125]; AMBP (IntAct/BioGRID) [PMID 21988832]; ANGEL2 (BioGRID) [PMID 34079125]; AP1B1 (BioGRID) [PMID 34079125]; AP3S1 (BioGRID) [PMID 34079125]; ARL2 (BioGRID) [PMID 34079125]; ASF1B (BioGRID) [PMID 34079125]; ASPH (BioGRID) [PMID 31536960]; ATAD3A (BioGRID) [PMID 34079125]; ATP1A1 (BioGRID) [PMID 34079125].
COX8A interacts with ATP5F1A (BioGRID) [PMID 34079125]; ATP5F1B (BioGRID) [PMID 34079125]; ATP5F1C (BioGRID) [PMID 34079125]; ATP5IF1 (BioGRID) [PMID 34079125]; ATP5MF-PTCD1 (BioGRID) [PMID 34079125]; ATPAF1 (BioGRID) [PMID 34079125]; BATF (IntAct/BioGRID) [PMID 32296183]; BCS1L (BioGRID) [PMID 34079125]; BEND3 (BioGRID) [PMID 34079125]; BLTP3B (BioGRID) [PMID 34079125]; BSG (BioGRID) [PMID 34079125]; C15orf48 (BioGRID) [PMID 27499296]; C1QBP (BioGRID) [PMID 34079125]; CANX (BioGRID) [PMID 31536960]; CARS2 (BioGRID) [PMID 34079125]; CD99 (BioGRID) [PMID 34079125]; CDK5RAP1 (BioGRID) [PMID 34079125]; CEBPZ (BioGRID) [PMID 34079125]; CFAP36 (BioGRID) [PMID 34079125]; CLPP (BioGRID) [PMID 34079125]; CLPX (BioGRID) [PMID 34079125]; CLUH (BioGRID) [PMID 34079125]; COQ3 (BioGRID) [PMID 34079125]; CORO7 (BioGRID) [PMID 34079125]; COX4I1 (BioGRID) [PMID 31536960, 34079125].
COX8A interacts with COX5A (BioGRID) [PMID 31536960]; COX6C (BioGRID) [PMID 31536960]; COX7A2L (BioGRID) [PMID 31536960]; COX7B (BioGRID) [PMID 31536960]; COX7C (BioGRID) [PMID 31536960]; CPD (BioGRID) [PMID 34079125]; CS (BioGRID) [PMID 34079125]; CTNNB1 (BioGRID) [PMID 31536960]; CYC1 (BioGRID) [PMID 31536960]; DARS2 (BioGRID) [PMID 34079125]; DBT (BioGRID) [PMID 34079125]; DDX18 (BioGRID) [PMID 34079125]; DDX31 (BioGRID) [PMID 34079125]; DDX54 (BioGRID) [PMID 34079125]; DEPDC1B (BioGRID) [PMID 34079125]; DHTKD1 (BioGRID) [PMID 34079125]; DHX30 (BioGRID) [PMID 34079125]; DLAT (BioGRID) [PMID 34079125]; DLD (BioGRID) [PMID 34079125]; DNAJA3 (BioGRID) [PMID 34079125]; EARS2 (BioGRID) [PMID 34079125]; ECH1 (BioGRID) [PMID 34079125]; ECHS1 (BioGRID) [PMID 34079125]; ECI2 (BioGRID) [PMID 34079125]; EDDM3B (IntAct/BioGRID) [PMID 32296183].
COX8A interacts with ELAC2 (BioGRID) [PMID 34079125]; ERAL1 (BioGRID) [PMID 34079125]; ESYT2 (BioGRID) [PMID 34079125]; ETFA (BioGRID) [PMID 34079125]; FASTKD1 (BioGRID) [PMID 34079125]; FASTKD2 (BioGRID) [PMID 34079125]; FASTKD5 (BioGRID) [PMID 34079125]; FDX1 (BioGRID) [PMID 34079125]; FECH (BioGRID) [PMID 34079125]; FLAD1 (BioGRID) [PMID 34079125]; GATB (BioGRID) [PMID 34079125]; GCDH (BioGRID) [PMID 34079125]; GFM1 (BioGRID) [PMID 34079125]; GLS (BioGRID) [PMID 34079125]; GLUD1 (BioGRID) [PMID 34079125]; GOPC (BioGRID) [PMID 34079125]; GRPEL1 (BioGRID) [PMID 34079125]; GRSF1 (BioGRID) [PMID 34079125]; GTPBP10 (BioGRID) [PMID 34079125]; GTPBP3 (BioGRID) [PMID 34079125]; GUF1 (BioGRID) [PMID 34079125]; HADH (BioGRID) [PMID 34079125]; HADHA (BioGRID) [PMID 31536960, 34079125]; HADHB (BioGRID) [PMID 31536960]; HARS2 (BioGRID) [PMID 34079125].
COX8A interacts with HAT1 (BioGRID) [PMID 34079125]; HIBCH (BioGRID) [PMID 34079125]; HINT2 (BioGRID) [PMID 34079125]; HM13 (BioGRID) [PMID 34079125]; HNF4A (BIND) [PMID 14988562]; HSD17B10 (BioGRID) [PMID 34079125]; HSDL2 (BioGRID) [PMID 34079125]; HSPA9 (BioGRID) [PMID 34079125]; HSPE1 (BioGRID) [PMID 34079125]; IARS2 (BioGRID) [PMID 34079125]; IBA57 (BioGRID) [PMID 34079125]; IDH3B (BioGRID) [PMID 34079125]; IGF2BP2 (BioGRID) [PMID 34079125]; IGF2R (BioGRID) [PMID 34079125]; IPO7 (BioGRID) [PMID 34079125]; IPO8 (BioGRID) [PMID 34079125]; IPO9 (BioGRID) [PMID 34079125]; ITGB1 (BioGRID) [PMID 34079125]; KDELR1 (BioGRID) [PMID 34079125]; KGD4 (BioGRID) [PMID 34079125]; KIFBP (BioGRID) [PMID 34079125]; LACTB (BioGRID) [PMID 31536960]; LAMTOR1 (BioGRID) [PMID 34079125]; LARS2 (BioGRID) [PMID 34079125]; LETM1 (BioGRID) [PMID 34079125].
COX8A interacts with LONP1 (BioGRID) [PMID 34079125]; LRPPRC (BioGRID) [PMID 34079125]; LYPLAL1 (BioGRID) [PMID 34079125]; MAGEA4 (IntAct/BioGRID) [PMID 32296183]; MAPRE1 (BioGRID) [PMID 34079125]; MDH2 (BioGRID) [PMID 34079125]; ME2 (BioGRID) [PMID 34079125]; MEPCE (BioGRID) [PMID 34079125]; METTL15 (BioGRID) [PMID 34079125]; METTL8 (BioGRID) [PMID 34079125]; MGME1 (BioGRID) [PMID 34079125]; MGST3 (BioGRID) [PMID 31536960]; MMAB (BioGRID) [PMID 34079125]; MRM3 (BioGRID) [PMID 34079125]; MRPL10 (BioGRID) [PMID 34079125]; MRPL12 (BioGRID) [PMID 34079125]; MRPL19 (BioGRID) [PMID 34079125]; MRPL20 (BioGRID) [PMID 34079125]; MRPL22 (BioGRID) [PMID 34079125]; MRPL24 (BioGRID) [PMID 34079125]; MRPL37 (BioGRID) [PMID 34079125]; MRPL40 (BioGRID) [PMID 34079125]; MRPL42 (BioGRID) [PMID 34079125]; MRPL44 (BioGRID) [PMID 34079125]; MRPL45 (BioGRID) [PMID 34079125].
COX8A interacts with MRPL46 (BioGRID) [PMID 34079125]; MRPL48 (BioGRID) [PMID 34079125]; MRPL50 (BioGRID) [PMID 34079125]; MRPS11 (BioGRID) [PMID 34079125]; MRPS14 (BioGRID) [PMID 34079125]; MRPS15 (BioGRID) [PMID 34079125]; MRPS16 (BioGRID) [PMID 34079125]; MRPS2 (BioGRID) [PMID 34079125]; MRPS22 (BioGRID) [PMID 34079125]; MRPS23 (BioGRID) [PMID 34079125]; MRPS24 (BioGRID) [PMID 34079125]; MRPS26 (BioGRID) [PMID 34079125]; MRPS27 (BioGRID) [PMID 34079125]; MRPS28 (BioGRID) [PMID 34079125]; MRPS31 (BioGRID) [PMID 34079125]; MRPS34 (BioGRID) [PMID 34079125]; MRPS35 (BioGRID) [PMID 34079125]; MRPS5 (BioGRID) [PMID 34079125]; MRPS7 (BioGRID) [PMID 34079125]; MRPS9 (BioGRID) [PMID 34079125]; MSH3 (BioGRID) [PMID 34079125]; MT-CO2 (BioGRID) [PMID 31536960]; MTHFD1L (BioGRID) [PMID 34079125]; MTHFD2 (BioGRID) [PMID 34079125]; MTIF2 (BioGRID) [PMID 34079125].
COX8A interacts with MTNAP1 (BioGRID) [PMID 34079125]; MTPAP (BioGRID) [PMID 34079125]; MTRES1 (BioGRID) [PMID 34079125]; MYBBP1A (BioGRID) [PMID 34079125]; NAA35 (BioGRID) [PMID 34079125]; NAP1L1 (BioGRID) [PMID 34079125]; NAP1L4 (BioGRID) [PMID 34079125]; NDUFA10 (BioGRID) [PMID 34079125]; NDUFA12 (BioGRID) [PMID 34079125]; NDUFA4 (BioGRID) [PMID 27499296, 31536960]; NDUFA6 (BioGRID) [PMID 34079125]; NDUFAF2 (BioGRID) [PMID 34079125]; NDUFAF4 (BioGRID) [PMID 34079125]; NDUFAF5 (BioGRID) [PMID 34079125]; NDUFAF7 (BioGRID) [PMID 34079125]; NDUFS1 (BioGRID) [PMID 34079125]; NDUFS2 (BioGRID) [PMID 34079125]; NDUFS3 (BioGRID) [PMID 34079125]; NDUFS6 (BioGRID) [PMID 34079125]; NDUFV3 (BioGRID) [PMID 34079125]; NELFCD (BioGRID) [PMID 34079125]; NFS1 (BioGRID) [PMID 34079125]; NGRN (BioGRID) [PMID 34079125]; NIFK (BioGRID) [PMID 34079125]; NIPSNAP1 (BioGRID) [PMID 34079125].
COX8A interacts with NIPSNAP2 (BioGRID) [PMID 31536960]; NME4 (BioGRID) [PMID 34079125]; NNT (BioGRID) [PMID 34079125]; NOA1 (BioGRID) [PMID 34079125]; NOC3L (BioGRID) [PMID 34079125]; NPM1 (IntAct/BioGRID) [PMID 25416956, 34079125]; NT5DC2 (BioGRID) [PMID 34079125]; NUDT8 (BioGRID) [PMID 34079125]; NUP107 (BioGRID) [PMID 34079125]; NUP133 (BioGRID) [PMID 34079125]; OAT (BioGRID) [PMID 34079125]; OCIAD1 (BioGRID) [PMID 34079125]; OGA (BioGRID) [PMID 34079125]; OXA1L (BioGRID) [PMID 34079125]; P4HA1 (BioGRID) [PMID 31536960]; PCNA (IntAct) [PMID 26030842]; PDCD11 (BioGRID) [PMID 34079125]; PDE12 (BioGRID) [PMID 34079125]; PDHA1 (BioGRID) [PMID 34079125]; PDHB (BioGRID) [PMID 31536960]; PDK1 (BioGRID) [PMID 34079125]; PDK3 (BioGRID) [PMID 34079125]; PDPR (BioGRID) [PMID 34079125]; PEX19 (BioGRID) [PMID 34079125]; PGRMC2 (BioGRID) [PMID 34079125].
COX8A interacts with PHB2 (BioGRID) [PMID 34079125]; PHF8 (BioGRID) [PMID 34079125]; PMPCA (BioGRID) [PMID 34079125]; PNPLA8 (BioGRID) [PMID 34079125]; PNPT1 (BioGRID) [PMID 34079125]; POLDIP2 (BioGRID) [PMID 34079125]; POLG (BioGRID) [PMID 34079125]; POLRMT (BioGRID) [PMID 34079125]; PPIF (BioGRID) [PMID 34079125]; PPP1CC (BioGRID) [PMID 34079125]; PREPL (BioGRID) [PMID 34079125]; PRMT7 (BioGRID) [PMID 34079125]; PRORP (BioGRID) [PMID 34079125]; PSMC4 (BioGRID) [PMID 34079125]; PSMC5 (BioGRID) [PMID 34079125]; PTCD3 (BioGRID) [PMID 34079125]; PTPMT1 (BioGRID) [PMID 34079125]; PUS1 (BioGRID) [PMID 34079125]; PYCR1 (BioGRID) [PMID 34079125]; PYCR2 (BioGRID) [PMID 34079125]; QRSL1 (BioGRID) [PMID 34079125]; QTRT2 (BioGRID) [PMID 34079125]; RALY (BioGRID) [PMID 34079125]; RARA (BioGRID) [PMID 25416956, 34079125]; RARS2 (BioGRID) [PMID 34079125].
COX8A interacts with RAVER1 (BioGRID) [PMID 34079125]; RBFA (BioGRID) [PMID 34079125]; RIGI (BioGRID) [PMID 32513696]; RPUSD4 (BioGRID) [PMID 34079125]; RRP12 (BioGRID) [PMID 34079125]; RTN4IP1 (BioGRID) [PMID 34079125]; SDAD1 (BioGRID) [PMID 34079125]; SDHA (BioGRID) [PMID 34079125]; SDHAF3 (BioGRID) [PMID 34079125]; SET (BioGRID) [PMID 34079125]; SHMT2 (BioGRID) [PMID 34079125]; SIN3A (BioGRID) [PMID 34079125]; SLC12A2 (BioGRID) [PMID 34079125]; SLC1A5 (BioGRID) [PMID 34079125]; SLC25A4 (BioGRID) [PMID 34079125]; SLC25A5 (BioGRID) [PMID 34079125]; SLC25A6 (BioGRID) [PMID 34079125]; SLC30A9 (BioGRID) [PMID 34079125]; SLC38A1 (BioGRID) [PMID 34079125]; SLC38A2 (BioGRID) [PMID 34079125]; SLC3A2 (BioGRID) [PMID 34079125]; SLC4A7 (BioGRID) [PMID 34079125]; SLC6A15 (BioGRID) [PMID 34079125]; SLC6A8 (BioGRID) [PMID 34079125]; SLC7A5 (BioGRID) [PMID 34079125].
COX8A interacts with SLX9 (BioGRID) [PMID 34079125]; SNAP23 (BioGRID) [PMID 34079125]; SSBP1 (BioGRID) [PMID 34079125]; STOML2 (BioGRID) [PMID 34079125]; SUCLA2 (BioGRID) [PMID 34079125]; SUPV3L1 (BioGRID) [PMID 34079125]; SURF6 (BioGRID) [PMID 34079125]; TACO1 (BioGRID) [PMID 34079125]; TBRG4 (BioGRID) [PMID 34079125]; TEFM (BioGRID) [PMID 34079125]; TEX10 (BioGRID) [PMID 34079125]; TFAM (BioGRID) [PMID 34079125]; TFRC (BioGRID) [PMID 34079125]; THNSL1 (BioGRID) [PMID 34079125]; TIMM44 (BioGRID) [PMID 34079125]; TM9SF3 (BioGRID) [PMID 34079125]; TMEM199 (BioGRID) [PMID 34079125]; TPD52L2 (BioGRID) [PMID 34079125]; TRAP1 (BioGRID) [PMID 34079125]; TRIT1 (BioGRID) [PMID 34079125]; TRMT1 (BioGRID) [PMID 34079125]; TRMT10C (BioGRID) [PMID 34079125]; TRMT11 (BioGRID) [PMID 34079125]; TRMT5 (BioGRID) [PMID 34079125]; TRMT61B (BioGRID) [PMID 34079125].
COX8A interacts with TSFM (BioGRID) [PMID 34079125]; TWNK (BioGRID) [PMID 34079125]; UBTF (BioGRID) [PMID 34079125]; UPF1 (BioGRID) [PMID 34079125]; UQCC1 (BioGRID) [PMID 34079125]; USP36 (BioGRID) [PMID 34079125]; UTP14A (BioGRID) [PMID 34079125]; VAMP2 (BioGRID) [PMID 34079125]; VAMP3 (BioGRID) [PMID 34079125]; VANGL1 (BioGRID) [PMID 34079125]; VARS2 (BioGRID) [PMID 34079125]; VCP (BioGRID) [PMID 31536960]; VDAC2 (BioGRID) [PMID 31536960]; VDAC3 (BioGRID) [PMID 31536960]; VRK2 (BioGRID) [PMID 34079125]; VWA8 (BioGRID) [PMID 34079125]; WARS2 (BioGRID) [PMID 34079125]; WIZ (BioGRID) [PMID 34079125]; XPC (BioGRID) [PMID 34079125]; YARS2 (BioGRID) [PMID 34079125]; YKT6 (BioGRID) [PMID 34079125]; YME1L1 (BioGRID) [PMID 34079125]; ZMPSTE24 (BioGRID) [PMID 34079125]; ZNF384 (BioGRID) [PMID 34079125].
COX8A is affected by copper cation (IntAct) [PMID 14681455, 30030361, 30030519]; heme (IntAct) [PMID 14681455, 30030361, 30030519].
COX8A is in a complex with COX4I1 (IntAct) [PMID 14681455, 30030361, 30030519]; COX5A (IntAct) [PMID 14681455, 30030361, 30030519]; COX5B (IntAct) [PMID 14681455, 30030361, 30030519]; COX6A1 (IntAct) [PMID 14681455, 30030361, 30030519]; COX6B1 (IntAct) [PMID 14681455, 30030361, 30030519]; COX6C (IntAct) [PMID 14681455, 30030361, 30030519]; COX7A2 (IntAct) [PMID 14681455, 30030361, 30030519]; COX7B (IntAct) [PMID 14681455, 30030361, 30030519]; COX7C (IntAct) [PMID 14681455, 30030361, 30030519]; MT-CO1 (IntAct) [PMID 14681455, 30030361, 30030519]; MT-CO2 (IntAct) [PMID 14681455, 30030361, 30030519]; MT-CO3 (IntAct) [PMID 14681455, 30030361, 30030519]; NDUFA4 (IntAct) [PMID 14681455, 30030361, 30030519].